# Congenital nephrotic syndrome

Organism: Homo sapiens
Source: Human Phenotype Ontology gene annotations

Nephrotic syndrome with onset within the first three months of life.

Genes with this phenotype in their diseases (3):
- LAMB2 (laminin subunit beta 2): Pierson syndrome (ORPHA:2670, very frequent)
- NPHS1 (NPHS1 adhesion molecule, nephrin): congenital nephrotic syndrome, Finnish type (OMIM:256300)
- TP53RK (TP53 regulating kinase): Galloway-Mowat syndrome 4 (OMIM:617730, 2/4)

Identifier: HP:0008677
Synonyms: Congenital nephrosis
Parent terms: is a Nephrotic syndrome
